Gene list: SW1463
Species: Homo sapiens
Database: Harmonizome dataset CCLE Cell Line Gene CNV Profiles
Set type: cell line
Association: gene-cell line associations by copy number variation of gene across cell lines
Measurement: copy number variation by microarray

High copy number (374):
FMO5, OCA2, LEPROT, SMAD5, LOC642426, OR4F13P, LINC00507, LEPR, ASTN2, CYP4F12, ZNF883, LINC01194, KCNK2, DOCK2, INSYN2B, NBPF11, RAF1, QSOX2, DKFZP434A062, GPSM1, KLF5, FBXW8, MAPK10, USP20, SPRYD3,
THAP4, ATG4B, DTYMK, MGC27382, GRIP1, SYK, GPC6, DLG2, SPATA6, TSNAX-DISC1, DISC1, ING5, MTARC2, NUDT15, SUCLA2, ITM2B, RB1-DT, SLC4A4, SIAH3, ERICH6B, CBY2, LINC00563, LCP1, RUBCNL, RNU6-66P,
CPB2, CPB2-AS1, KCTD4, SNORA31, TPT1, SLC25A30, LINC00330, COG3, TPT1-AS1, ZC3H13, GTF2F2, HTR2A, SUGT1P3, WBP4, ESD, TTC34, LINC00366, MED4, MED4-AS1, EBPL, KPNA3, RCBTB1, ARL11, MTRF1, MIR5006,
OR7E37P, NAA16, RGCC, VWA8-AS1, KBTBD7, VWA8, AKAP11, TNFSF11, KBTBD6, NHLRC3, LINC00462, RCBTB2, LHFPL6, MIR4305, COG6, FAM216B, LOC541473, LACC1, CCDC122, CYSLTR2, NRAD1, SMIM2-IT1, GPALPP1, NUFIP1, TSC22D1-AS1,
SETDB2, CAB39L, MLNR, CDADC1, PHF11, ELF1, MIR320D1, MIR621, SLC25A15, MRPS31, FREM2, PROSER1, STOML3, SERP2, TSC22D1, RNU6-64P, LINC00548, LINC00332, FNDC3A, CTAGE10P, MIR5007, DGKH, ENOX1, LPAR6, CCDC70,
TMEM272, DHRS12, WDFY2, MIR4703, ST13P4, MIR1297, TPTE2P5, LINC00558, SUGT1, CNMD, OLFM4, SPRYD7, D2HGDH, TRPC4, POSTN, MIR3613, KCNRG, TRIM13, LINC00547, DLEU1, LINC00571, UFM1, MIR16-1, MIR15A, MIR759,
PCDH8, DLEU7, DLEU7-AS1, RNASEH2B-AS1, VPS36, CKAP2, THSD1, HNRNPA1L2, FOXO1, FAM124A, LINC00598, ALG11, UTP14C, PIK3R3, SERPINE3, MIR5693, EPSTI1, RNU6-71P, ATP7B, MRPS31P5, DLEU2, RNASEH2B, INTS6, GUCY1B2, RB1,
GAL3ST2, NEK3, NEK5, USP25, PRR20D, PRR20A, PRR20E, PRR20B, PRR20C, MB21D2, RBFOX1, MICU2, ZDHHC20, SKA3, SAP18, MRPL57, MIPEPP3, LINC00424, RNU6-67P, SACS, SGCG, FGF9, C1QTNF9, SPATA13-AS1, MIR2276,
SPATA13, EXOSC8, ALG5, AMER2, LATS2, CSNK1A1L, SUPT20H, LINC00327, BASP1P1, XPO4, TNFRSF19, ATP12A, SHISA2, RNF6, PABPC3, LINC00550, CDK8, C1QTNF9B, PCOTH, RFXAP, MIPEP, ATXN8OS, TPTE2P1, EEF1AKMT1, MIR4499,
PCDH17, SLC46A3, MAB21L1, PCDH9-AS2, CCNA1, PCDH9-AS3, SERTM1, PCDH20, SMAD9, CPAP, LINC00348, MTMR6, DIAPH3-AS1, DIAPH3-AS2, DIAPH3, GTF3A, MTIF3, WASF3, GPR12, GSX1, LNX2, POLR1D, NBEA, TDRD3, MIR3169,
LINC00457, POMP, SOHLH2, SPART-AS1, SPART, DCLK1, NUP58, SLC7A1, RNF17, GJB6, TPTE2P6, IL17D, IFT88, CDX2, RASL11A, RPL21, SNORD102, SNORA27, ZAR1L, MTUS2-AS1, N4BP2L1, RFC3, MICOS10P1, N4BP2L2-IT2, N4BP2L2,
CRYL1, UBL3, PDX1, KLHL1, PAN3-AS1, URAD, PAN3, FLT1, GJA3, GJB2, LRCH1, MEDAG, USP12, BRCA2, TEX26-AS1, LINC00398, PDS5B, LINC00544, LINC00297, KL, KATNAL1, RNU6-76P, STARD13-AS, LINC00423, ATP5F1EP2,
HSPH1, LINC00421, ANKRD26P3, RNU6-78P, RXFP2, LINC00426, PSPC1, HMGB1, USPL1, CCDC169-SOHLH2, CCDC169, MIR3665, MTUS2, ACOD1, BTF3P11, SCEL, MPHOSPH8, MZT1, LINC00446, UCHL3, ZMYM2, FLT3, ALOX5AP, FBXL3, CLN5,
KCTD12, ZNF285, LINC00347, LINC00381, LINC00331, SLAIN1, ATP8A2, CTAGE11P, BORA, DIS3, ARK2N, DACH1, POU4F1, HAUS1, MYCBP2-AS1, MYCBP2, LMO7DN, SLITRK1, PIAS2, OBI1, RNU6-69P, EDNRB, ELOA3DP, ELOA3P, ELOA3BP,
ELOA2, KATNAL2, OR7E156P, ARK2C, NDFIP2-AS1, TEX26, RBM26-AS1, TPTE2, RBM26, LMO7, SLITRK6, LOXHD1, STARD13, TBC1D4, NDFIP2, RNU6-52P, TUBA3C, PIBF1, LINC00351, LINC00333, OBI1-AS1, CFH, COMMD6, B3GLCT

Low copy number (131):
- CRHR1 (corticotropin releasing hormone receptor 1)
- PARP4 (poly(ADP-ribose) polymerase family member 4)
- OR4S2 (olfactory receptor family 4 subfamily S member 2)
- OR4C6 (olfactory receptor family 4 subfamily C member 6)
- OR4P4 (olfactory receptor family 4 subfamily P member 4)
- RAI1 (retinoic acid induced 1)
- PPP6R2 (protein phosphatase 6 regulatory subunit 2)
- FAM182A (family with sequence similarity 182 member A)
- MIR4767 (microRNA 4767)
- JPH1 (junctophilin 1)
- LOC145837
- RPLP1 (ribosomal protein lateral stalk subunit P1)
- KIF23 (kinesin family member 23)
- SKOR1 (SKI family transcriptional corepressor 1)
- CALML4 (calmodulin like 4)
- CLN6 (CLN6 transmembrane ER protein)
- C15orf61 (chromosome 15 open reading frame 61)
- IQCH-AS1 (IQCH antisense RNA 1)
- SPESP1 (sperm equatorial segment protein 1)
- ANP32A-IT1 (ANP32A intronic transcript 1)
- MIR4312 (microRNA 4312)
- RAB11A (RAB11A, member RAS oncogene family)
- FEM1B (fem-1 homolog B)
- IGDCC3 (immunoglobulin superfamily DCC subclass member 3)
- SNAPC5 (small nuclear RNA activating complex polypeptide 5)
- SNORD18B (small nucleolar RNA, C/D box 18B)
- RPL4 (ribosomal protein L4)
- SNORD18C (small nucleolar RNA, C/D box 18C)
- SNORD18A (small nucleolar RNA, C/D box 18A)
- SNORD16 (small nucleolar RNA, C/D box 16)
- PARP16 (poly(ADP-ribose) polymerase family member 16)
- SCARNA14 (small Cajal body-specific RNA 14)
- TIPIN (TIMELESS interacting protein)
- IGDCC4 (immunoglobulin superfamily DCC subclass member 4)
- LCTL (lactase like)
- MIR4511 (microRNA 4511)
- DENND4A (DENN domain containing 4A)
- AAGAB (alpha and gamma adaptin binding protein)
- MAP2K5 (mitogen-activated protein kinase kinase 5)
- EWSAT1 (Ewing sarcoma associated transcript 1)
- IQCH (IQ motif containing H)
- GLCE (glucuronic acid epimerase)
- MIR4311 (microRNA 4311)
- CLPX (caseinolytic mitochondrial matrix peptidase chaperone subunit X)
- CILP (cartilage intermediate layer protein)
- DPP8 (dipeptidyl peptidase 8)
- DIS3L (DIS3 like exosome 3'-5' exoribonuclease)
- SMAD6 (SMAD family member 6)
- SLC24A1 (solute carrier family 24 member 1)
- NR2E3 (nuclear receptor subfamily 2 group E member 3)
- CORO2B (coronin 2B)
- PDCD7 (programmed cell death 7)
- ANP32A (acidic nuclear phosphoprotein 32 family member A)
- INTS14 (integrator complex subunit 14)
- PAQR5 (progestin and adipoQ receptor family member 5)
- KBTBD13 (kelch repeat and BTB domain containing 13)
- UBAP1L (ubiquitin associated protein 1 like)
- SPG21 (SPG21 abhydrolase domain containing, maspardin)
- ANKDD1A (ankyrin repeat and death domain containing 1A)
- RASL12 (RAS like family 12)
- SLC51B (SLC51 subunit beta)
- LARP6 (La ribonucleoprotein 6, translational regulator)
- THAP10 (THAP domain containing 10)
- LINC00593 (long independently transcribed non-coding RNA 593)
- ITGA11 (integrin subunit alpha 11)
- PPIB (peptidylprolyl isomerase B)
- ZWILCH (zwilch kinetochore protein)
- SNX22 (sorting nexin 22)
- MEGF11 (multiple EGF like domains 11)
- MAP2K1 (mitogen-activated protein kinase kinase 1)
- HACD3 (3-hydroxyacyl-CoA dehydratase 3)
- TLE3 (TLE family member 3, transcriptional corepressor)
- MIR629 (microRNA 629)
- ADPGK-AS1 (ADPGK antisense RNA 1)
- PIAS1 (protein inhibitor of activated STAT 1)
- MTFMT (mitochondrial methionyl-tRNA formyltransferase)
- PLEKHO2 (pleckstrin homology domain containing O2)
- PIF1 (PIF1 5'-to-3' DNA helicase)
- SENP8 (SUMO peptidase family member, NEDD8 specific)
- CT62 (cancer/testis associated 62)
- GOLGA6B (golgin A6 family member B)
- HIGD2B (HIG1 hypoxia inducible domain family member 2B)
- MIR630 (microRNA 630)
- BBS4 (Bardet-Biedl syndrome 4)
- SMAD3 (SMAD family member 3)
- CIAO2A (cytosolic iron-sulfur assembly component 2A)
- SNX1 (sorting nexin 1)
- MIR1272 (microRNA 1272)
- RBPMS2 (RNA binding protein, mRNA processing factor 2)
- NOX5 (NADPH oxidase 5)
- LRRC49 (leucine rich repeat containing 49)
- HCN4 (hyperpolarization activated cyclic nucleotide gated potassium channel 4)
- NAALADL2-AS3 (NAALADL2 antisense RNA 3)
- ADPGK (ADP dependent glucokinase)
- PCLAF (PCNA clamp associated factor)
- TMEM202 (transmembrane protein 202)
- GRAMD2A (GRAM domain containing 2A)
- HEXA-AS1 (HEXA antisense RNA 1)
- HEXA (hexosaminidase subunit alpha)
- OAZ2 (ornithine decarboxylase antizyme 2)
- USP3 (ubiquitin specific peptidase 3)
- C2CD4A (C2 calcium dependent domain containing 4A)
- LOC100289673
- DAPK2 (death associated protein kinase 2)
- FBXL22 (F-box and leucine rich repeat protein 22)
- USP3-AS1 (USP3 antisense RNA 1)
- REC114 (REC114 meiotic recombination protein)
- C2CD4B (C2 calcium dependent domain containing 4B)
- CD276 (CD276 molecule)
- INSYN1 (inhibitory synaptic factor 1)
- CCSER1 (coiled-coil serine rich protein 1)
- UACA (uveal autoantigen with coiled-coil domains and ankyrin repeats)
- LINC01023 (long independently transcribed non-coding RNA 1023)
- TRIP4 (thyroid hormone receptor interactor 4)
- CSNK1G1 (casein kinase 1 gamma 1)
- CELF6 (CUGBP Elav-like family member 6)
- PKM (pyruvate kinase M1/2)
- TBC1D21 (TBC1 domain family member 21)
- LOC283731
- ISLR2 (immunoglobulin superfamily containing leucine rich repeat 2)
- ISLR (immunoglobulin superfamily containing leucine rich repeat)
- STRA6 (signaling receptor and transporter of retinol STRA6)
- APH1B (aph-1B gamma-secretase subunit)
- VPS13C (vacuolar protein sorting 13 homolog C)
- NPTN (neuroplastin)
- STOML1 (stomatin like 1)
- NEO1 (neogenin 1)
- LACTB (lactamase beta)
- GOLGA6A (golgin A6 family member A)
- LOXL1-AS1 (LOXL1 antisense RNA 1)
- LOXL1 (lysyl oxidase like 1)
